Organism: Macaca mulatta
Source: Gene Ontology annotations
Aspect: molecular function
Evidence codes: IBA biological aspect of ancestor; IEA electronic annotation; ISS sequence or structural similarity

Genes annotated directly (8):
- A0A1D5RJU6: enables, IEA
- CEMIP (cell migration inducing hyaluronidase 1): enables, IEA; IBA
- CEMIP2 (cell migration inducing hyaluronidase 2): enables, IEA; IBA
- HYAL1 (hyaluronidase 1): enables, IEA; ISS
- HYAL2 (hyaluronidase 2): enables, IEA; ISS
- HYAL3 (hyaluronidase 3): enables, IEA
- HYAL4 (hyaluronidase 4): enables, IBA; IEA
- SPAM1 (sperm adhesion molecule 1): enables, IEA; IBA

GO term: hyalurononglucosaminidase activity
Catalysis of the random hydrolysis of (1->4) linkages between N-acetyl-beta-D-glucosamine and D-glucuronate residues in hyaluronate.
Identifier: GO:0004415
Synonyms: hyaluronoglucosaminidase activity
Parent terms: is a hexosaminidase activity
